epithelial to mesenchymal transition involved in cardiac fibroblast development (GO:0060940)
Homo sapiens, miEAA, GO Annotations indirect mature

microRNAs (116):
hsa-miR-1-3p hsa-miR-10b-5p hsa-miR-1180-5p hsa-miR-129-1-3p hsa-miR-129-2-3p hsa-miR-132-3p hsa-miR-1323 hsa-miR-150-5p hsa-miR-155-5p hsa-miR-15a-5p hsa-miR-15b-5p hsa-miR-16-5p hsa-miR-181b-5p hsa-miR-182-5p hsa-miR-183-5p hsa-miR-195-5p hsa-miR-196a-5p hsa-miR-197-3p hsa-miR-1976 hsa-miR-200a-3p hsa-miR-202-3p hsa-miR-208a-3p hsa-miR-21-3p hsa-miR-21-5p hsa-miR-216a-5p
hsa-miR-218-5p hsa-miR-26b-5p hsa-miR-31-5p hsa-miR-3127-3p hsa-miR-3163 hsa-miR-3173-3p hsa-miR-320a-3p hsa-miR-324-3p hsa-miR-329-5p hsa-miR-330-3p hsa-miR-335-5p hsa-miR-338-5p hsa-miR-340-5p hsa-miR-3615 hsa-miR-3619-3p hsa-miR-3658 hsa-miR-3662 hsa-miR-3680-3p hsa-miR-4275 hsa-miR-4279 hsa-miR-4426 hsa-miR-4428 hsa-miR-4436b-5p hsa-miR-4464 hsa-miR-4477b
hsa-miR-450b-5p hsa-miR-4647 hsa-miR-4662b hsa-miR-4699-5p hsa-miR-4714-3p hsa-miR-4720-3p hsa-miR-4722-3p hsa-miR-4748 hsa-miR-4763-5p hsa-miR-4804-3p hsa-miR-499a-5p hsa-miR-5003-3p hsa-miR-500a-3p hsa-miR-505-5p hsa-miR-507 hsa-miR-5089-5p hsa-miR-513b-3p hsa-miR-5197-3p hsa-miR-520d-5p hsa-miR-524-5p hsa-miR-548a-3p hsa-miR-548ae-3p hsa-miR-548ah-3p hsa-miR-548aj-3p hsa-miR-548am-3p
hsa-miR-548aq-3p hsa-miR-548ar-3p hsa-miR-548av-3p hsa-miR-548az-3p hsa-miR-548c-3p hsa-miR-548e-3p hsa-miR-548f-3p hsa-miR-548j-3p hsa-miR-548m hsa-miR-548o-3p hsa-miR-548s hsa-miR-548x-3p hsa-miR-557 hsa-miR-5571-5p hsa-miR-5579-3p hsa-miR-5582-3p hsa-miR-5586-3p hsa-miR-562 hsa-miR-5697 hsa-miR-590-5p hsa-miR-619-5p hsa-miR-6506-5p hsa-miR-6509-3p hsa-miR-6512-5p hsa-miR-655-5p
hsa-miR-6727-3p hsa-miR-6747-3p hsa-miR-6756-3p hsa-miR-6778-3p hsa-miR-6814-5p hsa-miR-6816-3p hsa-miR-6826-3p hsa-miR-6891-5p hsa-miR-7114-3p hsa-miR-744-3p hsa-miR-767-5p hsa-miR-93-3p hsa-miR-93-5p hsa-miR-938 hsa-miR-944 hsa-miR-98-5p
